Organism: Rattus norvegicus
Source: Rat Genome Database disease ontology annotations
Evidence codes: ISO sequence orthology

Genes annotated directly (11):
- Adrb2 (adrenoceptor beta 2): ISO from CTD PMID:27400929
- Becn1 (beclin 1): ISO PMID:21592995
- Ccr1 (C-C motif chemokine receptor 1): ISO PMID:18158733
- Cd274 (CD274 molecule): ISO PMID:20876353; ISO PMID:31105690
- E2f1 (E2F transcription factor 1): ISO PMID:11896158
- Ido1 (indoleamine 2,3-dioxygenase 1): ISO PMID:30770561
- Il1rl1 (interleukin 1 receptor-like 1): ISO PMID:27334012 | severity, ISO PMID:27334012
- Il33 (interleukin 33): ISO PMID:27334012
- Mmp9 (matrix metallopeptidase 9): ISO PMID:17529876
- Oprm1 (opioid receptor, mu 1): ISO from CTD PMID:27400929
- Pdcd1 (programmed cell death 1): ISO PMID:31105690

Further genes annotated to more specific terms (48):
- Olig2 (oligodendrocyte transcription factor 2)
- S100b (S100 calcium binding protein B)
- App (amyloid beta precursor protein)
- Ifnl1 (interferon, lambda 1)
- Ripk3 (receptor-interacting serine-threonine kinase 3)
- Cd68 (Cd68 molecule)
- Tyrobp (transmembrane immune signaling adaptor Tyrobp)
- Calca (calcitonin-related polypeptide alpha)
- Unc93b1 (unc-93B1 regulator of TLR signaling)
- Tbk1 (TANK-binding kinase 1)
- Ccr5 (C-C motif chemokine receptor 5)
- Bace1 (beta-secretase 1)
- Nefl (neurofilament light chain)
- Cdk5 (cyclin-dependent kinase 5)
- Irf3 (interferon regulatory factor 3)
- Cd40 (CD40 molecule)
- Ticam1 (TIR domain containing adaptor molecule 1)
- Aqp4 (aquaporin 4)
- Irf5 (interferon regulatory factor 5)
- Ace (angiotensin I converting enzyme)
- Vwf (von Willebrand factor)
- Trem2 (triggering receptor expressed on myeloid cells 2)
- Calcr (calcitonin receptor)
- Tlr4 (toll-like receptor 4)
- Lcn2 (lipocalin 2)
- Tlr9 (toll-like receptor 9)
- Lta (lymphotoxin alpha)
- Cx3cr1 (C-X3-C motif chemokine receptor 1)
- Ifih1 (interferon induced with helicase C domain 1)
- Cd40lg (CD40 ligand)
- Mmp2 (matrix metallopeptidase 2)
- Snora31 (small nucleolar RNA, H/ACA box 31)
- Stat4 (signal transducer and activator of transcription 4)
- Gdnf (glial cell derived neurotrophic factor)
- Mavs (mitochondrial antiviral signaling protein)
- Palb2 (partner and localizer of BRCA2)
- Traf3 (Tnf receptor-associated factor 3)
- Tcf20 (transcription factor 20)
- Rnasel (ribonuclease L)
- Rfc1 (replication factor C subunit 1)
- Mfn1 (mitofusin 1)
- Rig1 (RNA sensor RIG-1)
- Apoe (apolipoprotein E)
- Sting1 (stimulator of interferon response cGAMP interactor 1)
- Camk2n1 (calcium/calmodulin-dependent protein kinase II inhibitor 1)
- Tlr2 (toll-like receptor 2)
- Tlr3 (toll-like receptor 3)
- Ccr2 (C-C motif chemokine receptor 2)

Disease: viral encephalitis
An encephalitis that involves inflammation of the brain caused by viral infection.
Identifier: DOID:646
Synonyms: epidemic encephalitides; epidemic encephalitis; viral infectious encephalomyelitis
Parent terms: is a Central Nervous System Viral Diseases; is a Infectious Encephalitis
Child terms with annotated genes: progressive multifocal leukoencephalopathy (1); subacute sclerosing panencephalitis (4); Herpes Simplex Encephalitis (26); Arbovirus Encephalitis (15); HIV Encephalitis (6)
